Organism: Xenopus tropicalis
Source: Gene Ontology annotations
Aspect: molecular function
Evidence codes: IBA biological aspect of ancestor; IEA electronic annotation; ISS sequence or structural similarity

Genes annotated directly (5):
- dclre1a (DNA cross-link repair 1A): enables, IBA
- dclre1c (DNA cross-link repair 1C): enables, IBA
- exo1: enables, IEA; IBA
- pld3 (phospholipase D family member 3): enables, ISS
- proser1 (proline and serine rich 1): enables, IBA

GO term: 5'-3' DNA exonuclease activity
Catalysis of the sequential cleavage of mononucleotides from a free 5' terminus of a DNA molecule.
Identifier: GO:0035312
Synonyms: 5'-3' exodeoxyribonuclease activity
Parent terms: is a 5'-3' exonuclease activity; is a DNA exonuclease activity, producing 5'-phosphomonoesters
